Set: H-gal-GP complex
Species: Homo sapiens
Database: Enrichr library Jensen COMPARTMENTS
Set type: proteins located in a subcellular compartment
Resource: http://compartments.jensenlab.org/

Genes (12):
TAC1, ALB, MME, SOD1, PDYN, CSTF2, CYS1, LGALS3, CD79A, ASPRV1, CTSB, NPS
